# U2AF

Organism: Homo sapiens
Source: Enrichr library Jensen COMPARTMENTS
Set type: proteins located in a subcellular compartment
Resource: http://compartments.jensenlab.org/

Genes (107):
RBFOX1, CELF2, FAS, ZRANB2, SNRPC, HNRNPC, DHX38, SKAP2, SF3B1, DHX8, WDR48, HNRNPA1, DDX46, UHMK1, DDX39B, NSMCE3, TRA2B, SMN1, MFAP1, RBM23, U2AF2, CDC27, RBM17, NPAS4, SF1,
SRSF1, PUF60, PTBP1, CDC25B, HNRNPH1, LEMD3, RNU12-2P, SLU7, MAN1C1, BUD13, RNPS1, SNW1, SNRNP70, ZC3H11A, KDSR, POLH, SERBP1, JMJD6, NAB2, CALCA, ACIN1, PNISR, RRM1, SRP54, HNRNPLL,
FECH, SAP18, PRPF40A, SRSF3, CSTF2, CSTF1, SF3B4, U2AF1L4, SNRPA, RBM39, GPA33, EYA1, CFI, KHDRBS1, CDC40, RBMX2, SUGP1, SMN2, CHRNA1, ZRSR2, NONO, TIAL1, PRPF40B, PNN, MATR3,
NOVA2, SRSF2, DEK, STRAP, DDX39A, HNRNPH2, TGS1, LMOD1, ELAVL1, NXF1, HNRNPL, UNC93B1, NF1, TBXAS1, RBFOX2, ZRSR2P1, PRPF38A, CELF1, RAB18, ZNF638, SRSF5, TCERG1, U2AF1, SYMPK, SRSF4,
SRSF6, L3MBTL1, AMD1, DDX23, ZC3H14, TIA1, TUB
